Fibroblast Pancreas Human
Homo sapiens, Enrichr library CellMarker 2024

Set type: marker genes of a cell type
Resource: http://bio-bigdata.hrbmu.edu.cn/CellMarker/

Genes (9):
- CEL (carboxyl ester lipase)
- COL11A1 (collagen type XI alpha 1 chain)
- COL1A1 (collagen type I alpha 1 chain)
- DCN (decorin)
- FN1 (fibronectin 1)
- LUM (lumican)
- PDPN (podoplanin)
- SPARC (secreted protein acidic and cysteine rich)
- THY1 (Thy-1 cell surface antigen)
